PMC11890993-zr-46-177-S1.pdf-7-ZBTB11_ZBTB11
Homo sapiens, Harmonizome dataset Rummagene Transcription Factor Associations 2026

Study: PMC11890993
Set type: transcription factor
Association: gene-transcription factor associations from automated text-mining of biomedical literature
Measurement: association by text-mining

Genes (10):
- ZEB2 (zinc finger E-box binding homeobox 2)
- ZNF384 (zinc finger protein 384)
- ZSCAN22 (zinc finger and SCAN domain containing 22)
- ZBTB7A (zinc finger and BTB domain containing 7A)
- XK (X-linked Kx blood group antigen, Kell and VPS13A binding protein)
- ZHX2 (zinc fingers and homeoboxes 2)
- ZBTB33 (zinc finger and BTB domain containing 33)
- ZNF75A (zinc finger protein 75A)
- ZBTB40 (zinc finger and BTB domain containing 40)
- ZFHX2 (zinc finger homeobox 2)
